GO term: NAD+ diphosphatase activity
Species: Bos taurus
Database: Gene Ontology annotations
Description: Catalysis of the reaction: NAD+ + H2O = AMP + NMN.
Identifier: GO:0000210
Synonyms: NAD(+) pyrophosphatase activity; NAD+ phosphohydrolase activity; NAD+ pyrophosphatase activity
Parent terms: is a dinucleotide phosphatase activity
Aspect: molecular function
Evidence codes: IBA biological aspect of ancestor; IEA electronic annotation; ISS sequence or structural similarity

Genes annotated directly (3):
- SELENOO (selenoprotein O): enables, IEA
- ENPP5 (ectonucleotide pyrophosphatase/phosphodiesterase family member 5): enables, IBA; IEA
- NUDT12 (nudix hydrolase 12): enables, IEA; ISS
